Organism: Homo sapiens
Source: Harmonizome dataset DGIdb Drug Targets 2026
Set type: drug
Association: protein-drug associations by data aggregation and curation
Measurement: association by data aggregation

Genes (9):
MKNK1, RPS6KA1, EPHA2, SRC, LCK, FLT1, KDR, YES1, FLT3

Gene list: DORSOMORPHIN
A pyrazolopyrimidine that is pyrazolo[1,5-a]pyrimidine which is substituted at positions 3 and 6 by pyridin-4-yl and p-[2-(piperidin-1-yl)ethoxy]phenyl groups, respectively. It is a potent, selective, reversible, and ATP-competitive inhibitor of AMPK (AMP-activated protein kinase, EC 2.7.11.31) and a selective inhibitor of bone morphogenetic protein (BMP) signaling. (Chemical Entities of Biological Interest Ontology, CHEBI_78510)
Link: https://dgidb.org/results?searchType=drug&searchTerms=DORSOMORPHIN
